Compound: HOMATROPINE
Species: Homo sapiens
Database: Probes & Drugs

Targets (8):
- BLM (BLM RecQ like helicase): biochemical pActivity 7.0
- CHRM1 (cholinergic receptor muscarinic 1): antagonist; cellular pActivity 7.19
- CHRM2 (cholinergic receptor muscarinic 2): antagonist; cellular pActivity 6.9
- CHRM3 (cholinergic receptor muscarinic 3): antagonist; cellular pActivity 7.46
- CHRM4 (cholinergic receptor muscarinic 4): antagonist; cellular pActivity 7.42
- CHRM5 (cholinergic receptor muscarinic 5): antagonist; cellular pActivity 7.34
- SMN1 (survival of motor neuron 1, telomeric): biochemical pActivity 4.9
- TDP1 (tyrosyl-DNA phosphodiesterase 1): biochemical pActivity 5.85
